Organism: Homo sapiens
Source: Enrichr library Virus-Host PPI P-HIPSTer 2020
Set type: human proteins that interact, or are predicted to interact, with a virus or viral protein
Resource: http://phipster.org/

Genes (46):
ANKRD18B, ANKRD19P, ARHGEF4, ASB15, ASB4, ATM, BCS1L, BRCA1, CBL, CSNK2A1, FANK1, FIGNL1, FN1, GRB2, KATNAL2, MCM7, NFKB1, NOTCH1, NOTCH3, NUB1, PAICS, PKM, PPP1R12B, PSMC1, PSMC4,
PSMC6, RAD23B, SFN, SRC, STAT1, STAT3, TAP2, TERF1, TERF2, TK1, UACA, UBC, UBD, VCP, YME1L1, YWHAB, YWHAE, YWHAG, YWHAH, YWHAQ, YWHAZ

Gene set: Human rhinovirus A20 2C
